Organism: Caenorhabditis elegans
Source: Gene Ontology annotations
Aspect: biological process
Evidence codes: IMP mutant phenotype

Genes annotated directly (1):
- rmh-1 (RecQ-mediated genome instability protein 1 homolog): involved in, IMP PMID:27011106

Further genes annotated to more specific terms (5):
brc-1, brd-1, rmif-2, syp-2, wapl-1

GO term: positive regulation of DNA recombination
Any process that activates or increases the frequency, rate or extent of DNA recombination.
Identifier: GO:0045911
Synonyms: up regulation of DNA recombination; up-regulation of DNA recombination; upregulation of DNA recombination
Parent terms: is a regulation of DNA recombination; is a positive regulation of DNA metabolic process
Regulates: positively regulates DNA recombination
Child terms with annotated genes: positive regulation of reciprocal meiotic recombination (3); positive regulation of double-strand break repair via homologous recombination (3)
